# ZNF438 (zinc finger protein 438)

Organism: Homo sapiens
Source: ChEA3, GTEx co-expression library
Content: the 300 genes whose expression follows the factor's most closely across GTEx samples

Co-expressed genes (300):
DYSF, DNTTIP1, SLC22A4, RARA-AS1, TAF12, AP5B1, NLRC4, SSH2, DEDD, FPR1, PPP1R3D, RASGRP4, ZMAT5, PEAK3, TPK1, TMLHE, SCNM1, HAPSTR1, IGSF6, CYB5R4, NLRP12, NFE2, ARL11, HCK, QTGAL,
GPR141, TLR8, SIGLEC9, NAIP, SIRPB2, C3orf86P, BST1, BMX, CDK5RAP2, B9D2, FCGR2A, FUT7, LILRB3, HSPBAP1, NCF4, TNFRSF10C, C19orf38, IFITM2, ZNF143, LILRA6, FCER1G, FPR2, CKLF, CSF2RA, HRH2,
TLR1, CARD8-AS1, ZNF319, ZC3H10, ST20, SPI1, PELATON, PIRAT1, FCGR1BP, SIGLEC5, CXCR1, CFLAR-AS1, SELPLG, RGL4, VIM-AS1, CLEC4A, TREML2, LILRA2, C1orf162, PGS1, KCNE1, NCF2, ALPL, AQP9, S1PR4,
NKAP, NCF4-AS1, IL18RAP, NHSL2, CSF3R, PPM1M, DOK3, MSRB1, THOC5, VSIR, PYGL, SIRPB1, AGTRAP, C5AR2, ARHGDIB, TTI2, RAB32, GYG1, RHOG, CLEC4E, RGS19, FGR, OSCAR, PIK3CD-AS1, CEACAM4,
TLR5, LINC01270, MCEMP1, ADGRE2, ALOX5AP, MTMR14, FBXO38, P2RY13, FBXL5, FRAT1, TIPE2, LILRA5, APBB1IP, CPPED1, LINC02285, SENCR, NINJ2, MED11, CCNDBP1, GLT1D1, PIK3CG, TMEM140, TBXAS1, MAP2K6, MILR1,
SELL, MPPE1, IL17RA, ITGAM, CD300LF, SUPT4H1, C16orf54, SH2B2, NFAM1, CYREN, FFAR2, UBE2D1, FAM151B, RARA, CLEC4D, RIN3, CST7, ZNF230, TREML3P, NFE4, ADGRG3, FRAT2, BIN2, MAPK14, KCNH7,
CDC26, RGS18, FLOT2, LRRC25, SLC16A3, MEFV, EVI2B, ZNF18, TYROBP, NRBF2, RIPOR2, KIAA0825, CXCR2, APOBEC3A, AOAH-IT1, FADD, IL6R, TMEM71, HCG27, H3-3A, SHKBP1, FCGR1A, MYO1F, PTAFR, MAP3K3,
LINC00937, LENG1, SIGLEC7, PROK2, SLC31A2, ZNF586, TLR9, XPO6, GMFG, PSTPIP1, GPSM3, UBR5-DT, PIGBOS1, ST3GAL2, CYTH4, TNFSF13B, USB1, NQO2, MSL3, TWF2, NME8, BIN3, ARSG, SPATA1, GLIPR2,
PLBD1, SIGLEC14, GAPT, TLR4, LINC02289, LINC01271, HK3, JAML, GCA, C14orf93, YIPF1, SH3GLB1, ZNF467, INKA2, ABTB1, ARRB2, SLC15A4, DDX59, FAM157A, SLC9A8, ALOX5, PPP2R3C, CRNKL1, LY96, LINC01907,
CR1, VCPIP1, IL10RB, ATG7, WAS, SLC12A9, LILRA1, CFP, VAV1, KLHL8, H2BC4, ISY1, ZNF592, FAM89B, VASP, USP15, S100Z, FFAR3, UBXN2B, UBAP1, MIR646HG, SECTM1, SLA, LINC01506, TFEB,
MNDA, C5orf67, FGD3, ICAM3, REM2, ZDHHC18, TLR2, ALKBH1, C3AR1, CYP1B1-AS1, CSF2RB, TSEN34, CD300C, DHRS13, HBB, C3orf62, COP1, PHC2, LINC02035, PLXNC1, AGO2, ZBTB34, MXD3, CSNK1A1L, APOBR,
CD33, LCP1, SNAI3, VNN2, GPR84, LSM10, ZNF746, IRAK3, CIDEB, CWF19L1, LINC00593, PIAS1, CCR1, STAT5B, TTN-AS1, ADGRE5, LUCAT1, TRIM21, RNF149, LINC02288, NAIF1, SDHAF2, SWSAP1, TAS2R40, GRK6
